# dopamine metabolic process

Organism: Macaca mulatta
Source: Gene Ontology annotations
Aspect: biological process
Evidence codes: IBA biological aspect of ancestor; IEA electronic annotation

The chemical reactions and pathways involving dopamine, a catecholamine neurotransmitter and a metabolic precursor of noradrenaline and adrenaline.

Genes annotated directly (3):
- COMT (catechol-O-methyltransferase): involved in, IBA; IEA
- LRTOMT (leucine rich transmembrane and O-methyltransferase domain containing): involved in, IBA
- SLC1A1 (solute carrier family 1 member 1): involved in, IEA

Further genes annotated to more specific terms (8):
DDC, DBH, MAOB, GCH1, DAO, TH, TGFB2, MAOA

Identifier: GO:0042417
Synonyms: dopamine metabolism
Parent terms: is a catecholamine metabolic process
Child terms with annotated genes: dopamine biosynthetic process (5); dopamine catabolic process (5)
